# brush border assembly

Organism: Gallus gallus
Source: Gene Ontology annotations
Aspect: biological process
Evidence codes: IBA biological aspect of ancestor; IEA electronic annotation

The aggregation, arrangement and bonding together of adjacent microvilli through the formation of Ca(2+)-dependent adhesion links between them, forming a brush border.

Genes annotated directly (3):
- ANKS4B (ankyrin repeat and sterile alpha motif domain containing 4B): involved in, IEA; IBA
- CDHR2 (cadherin related family member 2): involved in, IEA
- USH1C (USH1 protein network component harmonin): involved in, IEA

Identifier: GO:1904970
Synonyms: brush border formation
Parent terms: is a cellular component assembly
Child terms with annotated genes: intermicrovillar adhesion (1)
